GO term: membrane protein intracellular domain proteolysis
Species: Sus scrofa
Database: Gene Ontology annotations
Description: The proteolytic cleavage of a transmembrane protein leading to the release of an intracellular domain.
Identifier: GO:0031293
Parent terms: is a membrane protein proteolysis
Child terms with annotated genes: Notch receptor processing, ligand-dependent (1)
Aspect: biological process
Evidence codes: IEA electronic annotation; ISS sequence or structural similarity

Genes annotated directly (1):
- TGFB1 (transforming growth factor beta 1): involved in, ISS; IEA

Genes annotated directly: involved in, IEA (7):
APH1A MBTPS1 NCSTN PSENEN RHBDD1 SPPL2A SPPL2C

Further genes annotated to more specific terms (1):
- PSEN2 (presenilin 2)
